PMC8121977-mmc4.xlsx-Up In PC HEP Vs PP HEP-Gene
Homo sapiens, Enrichr library Rummagene signatures

Study: PMC8121977
Set type: gene sets mined from supplementary tables of open-access papers
Resource: https://rummagene.com/

Labelled up (101):
- HSPB1 (heat shock protein family B (small) member 1)
- GADD45A (growth arrest and DNA damage inducible alpha)
- JUN (Jun proto-oncogene, AP-1 transcription factor subunit)
- MT2A (metallothionein 2A)
- FOS (Fos proto-oncogene, AP-1 transcription factor subunit)
- EEF1A1P5 (eukaryotic translation elongation factor 1 alpha 1 pseudogene 5)
- PHLDA1 (pleckstrin homology like domain family A member 1)
- CXCL3 (C-X-C motif chemokine ligand 3)
- CD14 (CD14 molecule)
- PDLIM1 (PDZ and LIM domain 1)
- ACSM2A (acyl-CoA synthetase medium chain family member 2A)
- MT1X (metallothionein 1X)
- FCGRT (Fc gamma receptor and transporter)
- CLIC1 (CLIC family member 1)
- IFI27L1 (interferon alpha inducible protein 27 like 1)
- AQP9 (aquaporin 9)
- RHOB (ras homolog family member B)
- DUSP1 (dual specificity phosphatase 1)
- ADH1A (alcohol dehydrogenase 1A (class I), alpha polypeptide)
- ITM2B (integral membrane protein 2B)
- B2M (beta-2-microglobulin)
- ALAS1 (5'-aminolevulinate synthase 1)
- TSKU (tsukushi, small leucine rich proteoglycan)
- RAMP1 (receptor activity modifying protein 1)
- IGFBP1 (insulin like growth factor binding protein 1)
- SLCO1B7 (solute carrier organic anion transporter family member 1B7 (putative))
- TXNIP (thioredoxin interacting protein)
- SULT2A1 (sulfotransferase family 2A member 1)
- OSGIN1 (oxidative stress induced growth inhibitor 1)
- MFSD2A (MFSD2 lysolipid transporter A, lysophospholipid)
- IGFBP2 (insulin like growth factor binding protein 2)
- ADH1C (alcohol dehydrogenase 1C (class I), gamma polypeptide)
- DCXR (dicarbonyl and L-xylulose reductase)
- GDF15 (growth differentiation factor 15)
- CD59 (CD59 molecule (CD59 blood group))
- TM4SF4 (transmembrane 4 L six family member 4)
- DNAAF1 (dynein axonemal assembly factor 1)
- CXCL10 (C-X-C motif chemokine ligand 10)
- IFI27L2 (interferon alpha inducible protein 27 like 2)
- CXCL1 (C-X-C motif chemokine ligand 1)
- CES2 (carboxylesterase 2)
- GSTA1 (glutathione S-transferase alpha 1)
- FTL (ferritin light chain)
- ACSM2B (acyl-CoA synthetase medium chain family member 2B)
- INSR (insulin receptor)
- CLU (clusterin)
- CYB5A (cytochrome b5 type A)
- GSTA3 (glutathione S-transferase alpha 3)
- LEAP2 (liver enriched antimicrobial peptide 2)
- CD24 (CD24 molecule)
- CYP2E1 (cytochrome P450 family 2 subfamily E member 1)
- SLCO1B3 (solute carrier organic anion transporter family member 1B3)
- APOA4 (apolipoprotein A4)
- JUNB (JunB proto-oncogene, AP-1 transcription factor subunit)
- FGGY (FGGY carbohydrate kinase domain containing)
- CYP1A2 (cytochrome P450 family 1 subfamily A member 2)
- CSTB (cystatin B)
- GSTA5 (glutathione S-transferase alpha 5)
- CST3 (cystatin C)
- SPP2 (secreted phosphoprotein 2)
- ISG15 (ISG15 ubiquitin like modifier)
- MDK (midkine)
- PLIN2 (perilipin 2)
- RASD1 (ras related dexamethasone induced 1)
- EPHX1 (epoxide hydrolase 1)
- CFL1 (cofilin 1)
- GAPDH (glyceraldehyde-3-phosphate dehydrogenase)
- CD63 (CD63 molecule)
- ALDH2 (aldehyde dehydrogenase 2 family member)
- SOX4 (SRY-box transcription factor 4)
- TNFRSF12A (TNF receptor superfamily member 12A)
- HPD (4-hydroxyphenylpyruvate dioxygenase)
- DEPP1 (DEPP autophagy regulator 1)
- PRAP1 (proline rich acidic protein 1)
- CD74 (CD74 molecule)
- EEF1A1 (eukaryotic translation elongation factor 1 alpha 1)
- TMSB4X (thymosin beta 4 X-linked)
- CCND1 (cyclin D1)
- SLCO1B1 (solute carrier organic anion transporter family member 1B1)
- IFI27 (interferon alpha inducible protein 27)
- THBS1 (thrombospondin 1)
- RTP3 (receptor transporter protein 3)
- ADH1B (alcohol dehydrogenase 1B (class I), beta polypeptide)
- ERRFI1 (ERBB receptor feedback inhibitor 1)
- CLDN3 (claudin 3)
- CYP3A5 (cytochrome P450 family 3 subfamily A member 5)
- TPM1 (tropomyosin 1)
- CLDN7 (claudin 7)
- PIGR (polymeric immunoglobulin receptor)
- RBP4 (retinol binding protein 4)
- CXCL2 (C-X-C motif chemokine ligand 2)
- GSTA2 (glutathione S-transferase alpha 2)
- KLF6 (KLF transcription factor 6)
- BAAT (bile acid-CoA:amino acid N-acyltransferase)
- ACTB (actin beta)
- CCL20 (C-C motif chemokine ligand 20)
- FTH1 (ferritin heavy chain 1)
- CEBPD (CCAAT enhancer binding protein delta)
- GLUL (glutamate-ammonia ligase)
- NFKBIA (NFKB inhibitor alpha)
- CITED4 (Cbp/p300 interacting transactivator with ED-rich tail 4)
